GO term: acetyl-CoA synthetase activity
Species: Rattus norvegicus
Database: Gene Ontology annotations
Description: Catalysis of the reaction: acetate + ATP + CoA = acetyl-CoA + AMP + diphosphate.
Identifier: GO:0003987
Synonyms: acetate-CoA ligase activity; acetyl-coenzyme A synthetase activity
Parent terms: is a CoA-ligase activity
Aspect: molecular function
Evidence codes: IBA biological aspect of ancestor; IDA direct assay; IEA electronic annotation; ISO sequence orthology; TAS traceable author statement

Genes annotated directly (5):
- Acss2 (acyl-CoA synthetase short-chain family member 2): enables, IDA PMID:4334748; IEA; IBA; ISO
- Acsl1 (acyl-CoA synthetase long-chain family member 1): enables, TAS PMID:2341402
- Dip2a (Dip2 acetate--CoA ligase A): enables, ISO
- Acss3 (acyl-CoA synthetase short-chain family member 3): enables, IDA PMID:28003429; IEA
- Acss1 (acyl-CoA synthetase short-chain family member 1): enables, IDA PMID:4334748; IEA; IBA; ISO
